# tRNA 5'-leader removal

Organism: Caenorhabditis elegans
Source: Gene Ontology annotations
Aspect: biological process
Evidence codes: IBA biological aspect of ancestor; IEA electronic annotation

Generation of the mature 5'-end of the tRNA, usually via an endonucleolytic cleavage by RNase P.

Genes annotated directly (5):
- popl-5 (Ribonuclease P/MRP protein subunit POP5): involved in, IEA
- ZK632.14 (DNA/RNA-binding protein Alba-like domain-containing protein): involved in, IBA
- popl-1 (Ribonucleases P/MRP protein subunit popl-1): involved in, IEA; IBA
- popl-4 (Ribonuclease P protein subunit p29): involved in, IEA
- Y62E10A.24 (Ribonuclease P protein subunit p20): involved in, IEA

Identifier: GO:0001682
Synonyms: tRNA 5' leader removal
Parent terms: is a tRNA 5'-end processing
